Gene set: Iron status biomarkers
Species: Homo sapiens
Database: Harmonizome dataset GWAS Catalog SNP-Phenotype Associations
Description: An iron biomarker measurement is a measurement of some molecule e.g. protein or metabolite which is used as a measure of iron metabolism (Experimental Factor Ontology, EFO_0004461)
Link: https://www.ebi.ac.uk/gwas/search?query=Iron status biomarkers
Set type: phenotype
Association: gene-phenotype associations by manual GWAS curation
Measurement: genetic association by data aggregation from genome-wide association and other genetic association studies

Genes (15):
- PCSK7 (proprotein convertase subtilisin/kexin type 7)
- SIK3 (SIK family kinase 3)
- TMPRSS6 (transmembrane serine protease 6)
- TF (transferrin)
- HFE (homeostatic iron regulator)
- SLC17A1 (solute carrier family 17 member 1)
- SRPRB (SRP receptor subunit beta)
- BTN1A1 (butyrophilin subfamily 1 member A1)
- CARMIL1 (capping protein regulator and myosin 1 linker 1)
- IGL (immunoglobulin lambda locus)
- INHCAP (inhibitor of carbonic anhydrase pseudogene)
- KLHL13 (kelch like family member 13)
- LUZP2 (leucine zipper protein 2)
- ARSB (arylsulfatase B)
- GHR (growth hormone receptor)
